Organism: Gallus gallus
Source: Gene Ontology annotations
Aspect: cellular component
Evidence codes: IBA biological aspect of ancestor; IEA electronic annotation

Genes annotated directly (2):
- SNRPB2 (small nuclear ribonucleoprotein polypeptide B2): part of, IEA
- U2SURP: part of, IEA

Genes annotated directly: part of, IBA; IEA (6):
SF3B5, SF3A2, SF3B1, PHF5A, SF3A1, SNRPA1

Genes annotated directly: part of, IBA (10):
SNRPE RAB33A SNRPN SF3B4 HTATSF1 SNRPD2 A0A8V0YUS2 SNRPD3 SNRPGP15 SF3B3

GO term: U2 snRNP
A ribonucleoprotein complex that contains small nuclear RNA U2, a heptameric ring of Sm proteins, as well as several proteins that are unique to the U2 snRNP, most of which remain associated with the U2 snRNA both while the U2 snRNP is free or assembled into a series of spliceosomal complexes.
Identifier: GO:0005686
Synonyms: snRNP U2
Parent terms: is a spliceosomal snRNP complex
